# Diplopia

Organism: Homo sapiens
Source: Harmonizome dataset CTD Gene-Disease Associations
Set type: disease
Association: gene-disease associations by manual literature curation
Measurement: association by literature curation

Diplopia is a condition in which a single object is perceived as two images, it is also known as double vision. (Human Phenotype Ontology, HP_0000651)

Genes (91):
CASP3, CYP3A4, IL6, TNF, IL1B, IFNG, BCL2, ABCB1, FAS, CAT, CYP2D6, NOS2, BAX, CXCL8, RELA, CYP2C8, TP53, CCL2, CYP2C9, CYP3A5, CYP2C19, FOS, CTSL, BCL2L1, STAT3,
S100A9, JUN, IL10, SLC22A2, HMOX1, MCL1, MAPK3, NFKB1, MAPK1, MYC, SOD2, REN, ICAM1, CYP2E1, CALCA, ALB, CASP8, IL4, CDKN1A, NR3C1, SLC22A7, CNR1, CCND1, PRL, EGR1,
DDIT3, AGT, POMC, CYP1A2, IL23A, CASP7, TLR4, S100A8, CLU, VEGFA, KCNH2, ALDH1A1, PARP1, NR1I2, CCL3, IL2, SLC22A3, CASP9, MMP3, UGT1A1, BDNF, TFAP2A, NEFH, PDE4B, CCL5,
NOS3, HLA-B, SLC22A1, MAPK8, SLC2A3, TAGLN, SLC2A1, SLC22A6, BMP4, HSPA8, GADD45A, AVP, PTGS2, SERPINA3, ABCC3, ABCC2

Link: http://ctdbase.org/detail.go?type=disease&acc=MESH:D004172
